# 46,XY complete gonadal dysgenesis

Organism: Homo sapiens
Source: Orphanet rare diseases and associated genes

A rare disorder/difference of sex development (DSD) associated with absence in gonadal development that results in the presence of female appearing external and internal genitalia in presence of a 46,XY karyotype.

Associated genes (10):
- CBX2 (chromobox 2): disease-causing germline mutation(s) (loss of function), PMID:19361780
- DHH (desert hedgehog signaling molecule): disease-causing germline mutation(s), PMID:20301714
- DHX37 (DEAH-box helicase 37): disease-causing germline mutation(s), PMID:31337883
- DMRT1 (doublesex and mab-3 related transcription factor 1): role in the phenotype, PMID:20685758
- MAP3K1 (mitogen-activated protein kinase kinase kinase 1): disease-causing germline mutation(s), PMID:21129722
- NR0B1 (nuclear receptor subfamily 0 group B member 1): disease-causing germline mutation(s), PMID:30879272
- NR5A1 (nuclear receptor subfamily 5 group A member 1): disease-causing germline mutation(s), PMID:20301714
- SOX9 (SRY-box transcription factor 9): disease-causing germline mutation(s), PMID:22051515
- SRY (sex determining region Y): disease-causing germline mutation(s) (loss of function), PMID:20301714
- WT1 (WT1 transcription factor): candidate gene tested, (not yet assessed) PMID:25613702 PMID:21384108 PMID:21314844

Identifier: ORPHA:242
Parent terms: is a 46,XY disorder of gonadal development; is a Gonadal dysgenesis of gynecological interest; is a Rare disorder potentially indicated for kidney transplant
